Disease: Distal myopathy, Welander type
Species: Homo sapiens
Database: Orphanet rare diseases and associated genes
Description: A rare distal myopathy characterized by weakness in the distal upper extremities, usually finger and wrist extensors which later progresses to all hand muscles and distal lower extremity, primarily in toe and ankle extensors.
Identifier: ORPHA:603
Parent terms: is a Autosomal dominant distal myopathy

Associated genes (2):
- SQSTM1 (sequestosome 1): modifying germline mutation, PMID:29457785
- TIA1 (TIA1 cytotoxic granule associated RNA binding protein): modifying germline mutation, PMID:29457785 | disease-causing germline mutation(s) (gain of function), PMID:23348830 PMID:23401021
